increased cell surface area at division
Schizosaccharomyces pombe, PomBase single-locus phenotype annotations

A cell phenotype in which a cell divides with a greater surface area than normal (i.e. compared to wild-type cells under the same conditions).

Identifier: FYPO:0008309
Parent terms: is a viable swollen vegetative cell

Genes whose perturbation gives this phenotype (1):
- cdr2 (serine/threonine protein kinase Cdr2): cdr2delta (deletion, microscopy) PMID:30639107
